Set: delayed neural tube closure
Species: Mus musculus (genes given as human orthologs)
Database: Harmonizome dataset MPO Gene-Phenotype Associations
Description: delay in the last step in the formation of the neural tube, where the paired neural folds are brought together and fuse at the dorsal midline (Mammalian Phenotype Ontology, MP_0002621)
Link: http://www.informatics.jax.org/searches/Phat.cgi?id=MP:0002621
Set type: phenotype
Association: gene-phenotype associations from phenotyping studies of knockout mice
Measurement: association by various assays depending on phenotype

Genes (25):
APAF1, CECR2, CSK, EPCAM, FOLR1, GLI3, GLMN, GRHL3, HOXA1, JARID2, LRP2, MDFI, MESP1, PAX2, PAX3, RAX, RYBP, SERPINH1, SLC31A1, SMAD5, STIL, TCOF1, VANGL2, ZIC2, ZIC3
